Organism: Gallus gallus
Source: Gene Ontology annotations
Aspect: biological process
Evidence codes: IEA electronic annotation

Genes annotated directly (2):
- PQLC2L (PQ loop repeat containing 2 like): involved in, IEA
- SLC7A9 (solute carrier family 7 member 9): involved in, IEA

Further genes annotated to more specific terms (9):
- PQLC2 (PQ loop repeat containing 2)
- LACAAT2L (low affinity cationic amino acid transporter 2-like)
- SLC25A29 (solute carrier family 25 member 29)
- SLC15A4 (solute carrier family 15 member 4)
- SLC38A4 (solute carrier family 38 member 4)
- SLC7A1 (solute carrier family 7 member 1)
- SLC7A6 (solute carrier family 7 member 6)
- SLC7A3 (solute carrier family 7 member 3)
- SLC7A2 (solute carrier family 7 member 2)

GO term: basic amino acid transmembrane transport
The directed movement of basic amino acids from one side of a membrane to the other.
Identifier: GO:1990822
Parent terms: is a amino acid transmembrane transport; is a basic amino acid transport
Child terms with annotated genes: basic amino acid transmembrane export from vacuole (1); L-histidine transmembrane export from vacuole (1); L-arginine transmembrane transport (8)
